Organism: Mus musculus
Source: DIANA-TarBase v9

Targets supported by HITS-CLIP (7):
Itpr1, Nr6a1, Phf12, Rps9, Scamp1, Tnpo1, Ubtf

microRNA: mmu-miR-7660-3p
